Transcription factor: NR2F2 (nuclear receptor subfamily 2 group F member 2)
Species: Homo sapiens
Database: ChEA3 tissue library, pancreas
Content: genes co-expressed with the factor in samples of this tissue

Co-expressed genes (300):
AXL, KIF18B, IQGAP3, PRR11, SAPCD2, OSBPL3, HFE, DDX12P, RCCD1, IGKV1OR-2, UHRF1, CHERP, TACC3, FAM111A, ZNF488, ACSF2, TCOF1, MYOF, CTD-2318O12.1, SLC19A1, POLD1, NCAPD2, LIMK1, PKMYT1, WNT7B,
RP11-551L14.8, LIG1, CIT, ENTREP3, MTHFD1, RP11-22B23.1, KIF20A, TRIOBP, TEX14BP, PNPLA3, FOXD1, RBMS2, MEAK7, BCAN, HPCAL1, COL13A1, RP11-22B23.2, IL9RP3, C11orf68, WNT10A, ATAD3A, CHAF1A, DDX11, CITED4, EPHA2,
SMC4, CCDC9B, MARVELD1, CCNF, GTSE1, TROAP, HOXA2, EZH2, TICRR, TBC1D2, ZNF341, COASY, LRRC45, LTB4R2, GPR39, MT-CO1, TTLL12, SLC29A2, ADGRE5, SLC2A4RG, CDH24, NSD2, IRS1, PAQR4, INCENP,
SIGMAR1, FANCI, MYO19, TEDC1, CDC45, HOXA3, ZC3H4, DNAAF5, NRM, MTA1, FOXL1, PLAU, RPS6KA4, LMNB1, ARHGAP23, PIEZO1, RARG, DDX27, FTSJ1, DHFR, POLE, WIZ, PHF19, SAMD1, GNL3LP1,
GJB3, DBF4B, ACTMAP, MYO18A, UNC93B1, EHD2, TNFRSF6B, WDR27, ASPM, YDJC, CPNE7, ESPL1, TP73, RP11-551L14.7, C1orf226, HRH1, RHOF, ERAP2, HOXA10, GPRC5A, TAS1R3, E2F1, FBXL19, SAMD10, RP11-381E24.1,
DNMBP, MCIDAS, CLN6, COLGALT1, SMPD4, FAM111B, LBHD1, CCHCR1, CCNO, TONSL, FBF1, AGRN, PCNX3, EPHX4, SMAGP, DNMT1, BCAR3, PLPP2, CDT1, SEPTIN9, SCAF1, TSPO, SPATA25, ARHGEF19, NUP62,
DCBLD2, MOV10, HROB, PORCN, TAPBP, ALG12, NCLN, PIF1, KNTC1, ELOVL1, MSX2, UNC5A, MBOAT7, TMEM201, CLDN11, MKI67, CCDC85B, PLBD1, COMT, DTX2, IL9R, ZC3H18, E2F8, TMEM129, TRAP1,
ASIC1, TRMT2A, XYLT2, GTPBP3, RP11-599J14.2, LASP1, EME1, LPCAT2, LMNB2, SCAMP4, SIX4, CLCF1, CDC25B, NCAPG2, INTS1, SECTM1, BCL9L, AP2A1, CEP250, DPP9, MORC2, GAPDHP55, SLCO1B3, RNF207, TAF4,
ZNF512B, RMI2, LBR, MCM4, DNASE1L1, DKK1, GATA3, PPRC1, PARP3, TRIM65, NT5E, MEN1, SMARCD2, DVL1, ADRA1B, PLCB3, SCRIB, PRKCSH, TBL3, ARF6, ADAM15, STYK1, SLC1A5, ARL4C, RP11-552F3.12,
ZNF865, JADE2, NFATC2IP, LHX1, PEDS1-UBE2V1, RUVBL2, NPBWR1, CEP131, SLCO1B7, KIF7, TOP2A, NDOR1, LAMA5, DIAPH3, BTN2A3P, ORAI1, FASN, FKBP10, INPPL1, PFAS, MED15, SLC52A3, VSIR, MCM6, PRC1,
C1QTNF6, DOK7, FANCA, MYO1E, MAZ, LMF2, CASP2, CCDC14, SKI, LBX2, PRR12, CDC6, DYNC2I2, RP11-545J16.1, KRT19, ATF6B, PEX14, LRRC14, PTBP1, UPK3BP1, KIF23, TK1, GJD3, ACSL5, TEDC2,
ADAMTS15, TMEM143, PYGL, IL15RA, CENPU, KRT19P3, DEPDC1B, TESMIN, SHCBP1, STIL, CELSR1, KRT8P12, ALDH3B1, PRDM8, TMEM139, SLC4A2, TMCO6, ADCY7, PAICS, HEXIM1, NCAPG, HOXB6, CDA, TYSND1, SLC29A3
